Gene list: Mast-Cell Activation without Degranulation through TNFSF8 Signaling
Species: Homo sapiens
Database: Enrichr library Elsevier Pathway Collection
Set type: genes taking part in a curated pathway
Resource: http://www.transgene.ru/disease-pathways/

Genes (13):
- TRAF2 (TNF receptor associated factor 2)
- MAP2K6 (mitogen-activated protein kinase kinase 6)
- MAP3K1 (mitogen-activated protein kinase kinase kinase 1)
- MAP3K7 (mitogen-activated protein kinase kinase kinase 7)
- TNFRSF8 (TNF receptor superfamily member 8)
- CXCL8 (C-X-C motif chemokine ligand 8)
- CCL2 (C-C motif chemokine ligand 2)
- MAP2K3 (mitogen-activated protein kinase kinase 3)
- TRAF6 (TNF receptor associated factor 6)
- NFKBIA (NFKB inhibitor alpha)
- TNFSF8 (TNF superfamily member 8)
- MAP3K5 (mitogen-activated protein kinase kinase kinase 5)
- MAPK14 (mitogen-activated protein kinase 14)
